# Progestin and adipoQ receptor family (PAQR)

Organism: Homo sapiens
Source: HGNC gene groups

References: PMID:16044242.

Members (11):
- MMD (monocyte to macrophage differentiation associated)
- ADIPOR1 (adiponectin receptor 1)
- PAQR3 (progestin and adipoQ receptor family member 3)
- PAQR8 (progestin and adipoQ receptor family member 8)
- PAQR9 (progestin and adipoQ receptor family member 9)
- MMD2 (monocyte to macrophage differentiation associated 2)
- PAQR5 (progestin and adipoQ receptor family member 5)
- ADIPOR2 (adiponectin receptor 2)
- PAQR7 (progestin and adipoQ receptor family member 7)
- PAQR4 (progestin and adipoQ receptor family member 4)
- PAQR6 (progestin and adipoQ receptor family member 6)

Identifier: HGNC group 930
